Organism: Mus musculus
Source: Gene Ontology annotations
Aspect: molecular function
Evidence codes: ISO sequence orthology

Genes annotated directly (1):
- Abca2 (ATP-binding cassette, sub-family A member 2): enables, ISO

Further genes annotated to more specific terms (241):
Ngp, Serpina6, Nlrp2, Serpina5, Serpinb8, Serpinb3c, Cst9, Spink10, Wfdc21, Itih6, Serpina3j, Mug2, Itih3, Serpinb1a, Cst6, Spink5, Sorl1, Psmf1, Mims1, Adrm1b, Ltf, Serpinb13, Men1, Wap, Serpina1f,
Spock2, Mansc4, Naip7, Bst2, Smr2, Serpinb9c, Pcsk1n, Wfdc13, Usp14, Sfrp2, A2ml1, Serpina3m, Nrdc, Spink14, Cstb, Serpina1a, Reck, Psenen, Serpina1c, Uchl5, Cst11, Serpina1d, Cd109, Serpina3f, Slco6d1,
Birc6, Cst8, Gapdhrt, Serpinb6a, Ncstn, Timp3, Serpina3i, Prnp, Spink4, Itih5, Serpini2, Rock2, Wfdc9, Spint1, Serpinb3d, Eppin, Spock3, Serpina7, Bad, Serpinb7, Serpinb9d, Serpina3k, Ambp, Aph1c, Serpinb3b,
Naip2, Pycard, Xiap, Slco5a1, Spink6, Kng1, Serping1, Ngf, Agrn, Spink7, Serpinb9f, Stfa2l1, Csta3, Naip6, Nol3, Spock1, Timp4, Ctla2b, Tfpi, Pcsk5, Col7a1, Serpina3a, Serpinb6e, Serpinb9g, Naip5,
Serpinb2, Stfa2, Pzp2, C4b, Serpinb5, Serpina3c, Tfpi2, Adrm1, Gbp2b, Serpinc1, Wfdc2, Cast, Spint3, Serpine2, Csn2, Serpinb9h, Cstdc2, C4a, Serpina12, Slco1a8, Nlrp3, Serpinb3a, Cst5, Aplp2, Wfdc15a,
Hc, Arrb1, Cst3, Crb2, Nlrp1b, Serpina10, Serpind1, Serpinh1, Cst7, Serpine3, Rarres1, Fetub, Aph1a, Fst, Serpina9, Serpini1, A2m, Pttg1, Cst13, Cstdc4, Serpina1e, Vsir, Serpina3g, Serpinb6d, Serpina16,
Timm50, Wfikkn2, Lxn, Mug1, Smr2l, Slco1a7, Aph1b, Serpinb9, Itih2, Psmd14, Serpinf1, Lgmn, Papln, Naip1, Serpina3n, Malt1, Wfdc6b, Serpinb12, Serpina1b, Col6a3, Serpina3b, Csta1, Furin, Wfdc6a, Serpinf2,
Ahsg, Cst12, Elp2, Serpinb6c, Csta2, Cstdc6, Thbs1, Serpinb9e, Wfdc3, Timp2, Itih1, Wfdc11, Hrg, Spink2, Spint4, Bin1, Anxa2, Stfa1, Aim2, Nlrp1a, Wfdc18, Wfdc16, Kng2, Serpina11, Gapdhrt2,
Spint5, Spink12, Cstl1, Serpine1, App, Wfdc15b, Hspd1, Psme1, Cstdc5, Serpinb11, Psme2, Gbp5, Psme3, Spint2, Gm36368, Itih4, Smr3a, C3, Stfa3, Wfdc8, Timp1, Crim1, Cstdc1, Snca, Col28a1,
Wfdc12, Nlrc4, Gbp2, Serpinb1c, Serpinb9b, Mug5, AI182371, Serpinb1b, Serpinb6b, Gapdh, Capn2, Wfikkn1, Slpi, Gm10267, Agt, Spink1

GO term: endopeptidase regulator activity
Binds to and modulates the activity of a peptidase, any enzyme that hydrolyzes nonterminal peptide bonds in polypeptides.
Identifier: GO:0061135
Parent terms: is a peptidase regulator activity
Child terms with annotated genes: endopeptidase inhibitor activity (213); endopeptidase activator activity (29)
